# TG(20:3n6/22:1(13Z)/o-18:0)

Organism: Homo sapiens
Source: Harmonizome dataset HMDB Metabolites of Enzymes
Set type: metabolite
Association: protein-metabolite associations by manual literature curation
Measurement: association by literature curation

Genes (34):
- APOA1 (apolipoprotein A1)
- APOA4 (apolipoprotein A4)
- APOA5 (apolipoprotein A5)
- APOB (apolipoprotein B)
- APOC3 (apolipoprotein C3)
- APOE (apolipoprotein E)
- CD36 (CD36 molecule (CD36 blood group))
- CEL (carboxyl ester lipase)
- CES1 (carboxylesterase 1)
- CETP (cholesteryl ester transfer protein)
- CPT1A (carnitine palmitoyltransferase 1A)
- CPT1B (carnitine palmitoyltransferase 1B)
- CPT2 (carnitine palmitoyltransferase 2)
- DGAT1 (diacylglycerol O-acyltransferase 1)
- DGAT2 (diacylglycerol O-acyltransferase 2)
- LIPA (lipase A, lysosomal acid type)
- LIPC (lipase C, hepatic type)
- LIPE (lipase E, hormone sensitive type)
- LIPF (lipase F, gastric type)
- LIPG (lipase G, endothelial type)
- LPL (lipoprotein lipase)
- MGLL (monoglyceride lipase)
- MOGAT1 (monoacylglycerol O-acyltransferase 1)
- MOGAT2 (monoacylglycerol O-acyltransferase 2)
- MOGAT3 (monoacylglycerol O-acyltransferase 3)
- MTTP (microsomal triglyceride transfer protein)
- P4HB (prolyl 4-hydroxylase subunit beta)
- PLB1 (phospholipase B1)
- PNLIP (pancreatic lipase)
- PNLIPRP1 (pancreatic lipase related protein 1)
- PNLIPRP2 (pancreatic lipase related protein 2 (gene/pseudogene))
- PNPLA3 (patatin like domain 3, 1-acylglycerol-3-phosphate O-acyltransferase)
- PNPLA4 (patatin like domain 4, phospholipase and triacylglycerol lipase)
- SLC27A1 (solute carrier family 27 member 1)

Link: http://www.hmdb.ca/metabolites/HMDB53820
